# SIK3

Organism: Homo sapiens
Source: Harmonizome dataset Pathway Commons Protein-Protein Interactions
Set type: interacting protein
Association: protein-protein associations from low-throughput or high-throughput protein-protein interaction data
Measurement: association by data aggregation

SIK family kinase 3.  (NCBI Entrez Gene Database, 23387)

Genes (648):
AAK1, ABCD3, ABL2, ACACA, ACOT8, ACOX1, ACOX3, ACTB, ACTL6A, ACTN4, ACVR1, ACVR1B, ACVR2B, ADAM28, ADCK1, ADK, AFF4, AGRN, AHNAK, AIMP1, AIMP2, ALB, ALDH3A2, ALDOA, ALPK3,
ALYREF, ANAPC5, ANAPC7, ANP32A, ANXA1, ANXA2, AP2A1, AP2B1, AP2M1, APOB, ARAF, ARFGEF2, ARG1, ARHGEF7, ASAH1, ATAD3B, ATF2, ATP2A2, ATP5F1A, ATP5F1B, ATP5F1C, ATXN2L, AURKA, AURKB, AZI2,
BCAP31, BMP2K, BMPR1A, BRAF, BRD3, BRD4, BTK, BUB3, C1orf116, C2CD5, CAB39, CAD, CALCOCO2, CALR, CAMK1D, CAMK2B, CAMK2D, CAMK2G, CAMKK2, CAPRIN1, CAT, CAVIN1, CCNH, CCNT1, CCT2,
CCT3, CCT4, CCT6A, CCT7, CDC42BPA, CDC5L, CDK1, CDK11A, CDK12, CDK13, CDK2, CDK3, CDK5, CDK7, CDK9, CHD8, CHLSN, CHMP2A, CKAP4, CLK1, CLTC, COL8A1, COPA, COPB1, COPB2,
COPE, COQ8A, CPSF7, CRTC2, CSE1L, CSK, CSNK1A1, CSNK1D, CSNK1E, CSNK1G3, CSNK2A1, CSNK2A2, CSNK2B, DARS1, DCAF7, DCD, DCK, DCTPP1, DDB1, DDOST, DDR1, DDX20, DDX21, DDX5, DGKA,
DHX15, DHX8, DHX9, DLAT, DLST, DNAJA2, DNAJC10, DNAJC13, DOCK9, DOK1, DOK2, DSC1, DSG1, DSP, DST, DYNC1H1, DYNC1I2, DYNC1LI1, DYNC1LI2, DYNLL1, DYRK1A, ECPAS, EEA1, EEF1D, EEF1G,
EEF2, EFTUD2, EGFR, EIF2AK1, EIF2AK4, EIF3A, EIF3B, EIF3C, EIF3D, EIF3E, EIF3F, EIF3G, EIF3H, EIF3I, EIF3J, EIF3L, EIF4G1, ELAVL1, ENO1, EPB41L5, EPHA7, EPHB1, EPHB2, EPHB4, EPPK1,
EPRS1, ERBIN, EWSR1, EXOSC10, EZR, FAM120A, FASN, FBXO22, FER, FGFR1, FLG2, FLII, FLNA, FLNB, FRYL, FUS, FYN, G3BP1, GAK, GANAB, GAPDH, GAPVD1, GCN1, GEMIN4, GEMIN5,
GFPT1, GNL3, GOLGA2, GOLGB1, GPRC5A, GRAMD1A, GRWD1, GSK3A, GSK3B, GSN, GTF2I, GYS1, H1-1, H4C6, HACD3, HCK, HDAC1, HDAC5, HDAC6, HEBP1, HIPK1, HMGB1, HNRNPA1, HNRNPA2B1, HNRNPA3,
HNRNPAB, HNRNPC, HNRNPD, HNRNPDL, HNRNPF, HNRNPH1, HNRNPK, HNRNPL, HNRNPM, HNRNPR, HNRNPU, HNRNPUL1, HNRNPUL2, HRNR, HSD17B4, HSP90AA1, HSP90AB1, HSP90B1, HSPA1B, HSPA4, HSPA5, HSPA8, HSPA9, HSPB1, HSPD1,
HSPH1, HTATSF1, IARS1, IDS, IGF1R, IGF2BP1, IGF2BP3, IKBKE, ILF2, ILF3, INPPL1, INSR, IPO7, IQGAP1, IRS1, ITGB4, JAK1, JAK2, JUP, KARS1, KIT, KLB, KLF5, KPNB1, KRT1,
KRT10, KRT13, KRT14, KRT15, KRT16, KRT17, KRT18, KRT19, KRT2, KRT4, KRT5, KRT6A, KRT6B, KRT7, KRT73, KRT77, KRT78, KRT8, KRT80, KRT9, KTN1, LAMB2, LARP1, LARP4B, LARS1,
LEMD3, LGALS3BP, LIMA1, LIMK1, LIMK2, LMNA, LRCH1, LSM14A, LYN, LYZ, MAP1B, MAP2K2, MAP3K11, MAP3K2, MAP3K3, MAP3K4, MAP3K7, MAP4K2, MAP4K5, MAPK1, MAPK14, MAPK3, MAPK6, MAPK8, MAPK9,
MARK1, MARK2, MARK3, MARK4, MARS1, MATR3, MDN1, MELK, MET, MFN2, MLEC, MLLT1, MNAT1, MRE11, MSH6, MTCH1, MTOR, MTREX, MVP, MYBBP1A, MYH9, MYL6, NAP1L1, NAT10, NCK2,
NEK11, NEK9, NHERF2, NIP7, NLK, NONO, NOP2, NPM1, NQO2, NSUN2, NTRK1, NUAK1, NUCLEOLIN, NUMA1, OPA1, PABPC1, PABPC4, PAK4, PCID2, PDE4A, PDHA1, PDHB, PDIA4, PDPK1, PFKP,
PHB1, PIGK, PIM1, PIP4K2C, PJA1, PKM, PKMYT1, PKN1, PKN2, PKN3, PLEC, PLK4, POLR1A, POLR1C, PPIA, PPL, PRDX1, PRKAA1, PRKAA2, PRKAB1, PRKAB2, PRKACA, PRKAG1, PRKAG2, PRKCA,
PRKCB, PRKCD, PRKCQ, PRKCSH, PRKD2, PRKDC, PRMT1, PRPF19, PRPF4, PRPF6, PRPF8, PSMA2, PSMA4, PSMA6, PSMA7, PSMB1, PSMB4, PSMC1, PSMC2, PSMC3, PSMC4, PSMC5, PSMC6, PSMD1, PSMD11,
PSMD12, PSMD13, PSMD2, PSMD3, PSMD4, PSPC1, PTBP1, PTK2, PTK2B, PTPN18, PTPN6, PUF60, QARS, RAB11FIP5, RACK1, RAD50, RAN, RANBP2, RANGAP1, RARS1, RBBP7, RBMX, RIN1, RIPK2, RPL10,
RPL10A, RPL11, RPL12, RPL13, RPL13A, RPL14, RPL15, RPL17, RPL18, RPL18A, RPL19, RPL22, RPL23, RPL23A, RPL24, RPL27, RPL27A, RPL3, RPL30, RPL31, RPL35A, RPL37A, RPL4, RPL5, RPL6,
RPL7, RPL7A, RPL8, RPLP0, RPLP1, RPN1, RPN2, RPS10, RPS11, RPS12, RPS13, RPS14, RPS15A, RPS16, RPS18, RPS19, RPS2, RPS20, RPS21, RPS23, RPS24, RPS25, RPS26, RPS27, RPS28,
RPS29, RPS3, RPS3A, RPS4X, RPS5, RPS6, RPS6KA1, RPS6KA2, RPS6KA3, RPS6KA4, RPS6KA6, RPS7, RPS8, RPS9, RPSA, RRBP1, RUVBL1, RUVBL2, S100A8, S100A9, SACK1A, SACK1G, SACK1H, SEC16A, SERBP1,
SERPINB12, SF3A1, SF3B1, SF3B2, SF3B3, SF3B4, SFN, SFPQ, SGPL1, SHC1, SIK1, SIK2, SKI, SKIL, SLC25A12, SLC25A3, SLC25A5, SLC25A6, SLK, SMAD2, SMAD3, SMAD4, SMARCA4, SMC2, SMC4,
SMURF2, SNRNP200, SNRNP40, SNRPA1, SNRPB2, SNRPD2, SNRPD3, SNRPE, SNW1, SPEG, SPR, SPTAN1, SPTBN1, SQOR, SQSTM1, SRC, SRP14, SRP9, SRPK1, SRRM2, SSB, STAU1, STK10, STK11, STK16,
STK3, STK33, STK4, STRADA, STRADB, STRAP, SUB1, SURF4, SYK, SYNCRIP, TAB2, TANK, TAOK1, TAOK3, TBK1, TBKBP1, TCP1, TEC, TESK2, TFG, TGFBR1, TGM3, THOC2, TMED10, TMED2,
TMED9, TMEM94, TMX1, TNFRSF14, TNIK, TNK1, TNK2, TNPO1, TP53BP1, TPR, TRIM28, TRIP6, TTN, TUBA1B, TUBA1C, TUBA4A, TUBB, TUBB3, TUBB4B, TYK2, U2AF2, UBA52, UBC, ULK3, UPF1,
USP7, UTRN, VAV2, VCP, WEE1, WRNIP1, WWP2, XPO1, XRCC6, XRN2, YBEY, YBX1, YES1, YTHDF2, YWHAB, YWHAE, YWHAG, YWHAH, YWHAQ, YWHAZ, YY1, ZFYVE9, ZNF326

Link: http://www.ncbi.nlm.nih.gov/gene/23387
